Organism: Rattus norvegicus
Source: Alliance of Genome Resources disease annotations
Evidence codes: IEA electronic annotation

Associated genes (1):
- Ears2 (glutamyl-tRNA synthetase 2, mitochondrial): implicated via orthology, IEA based on EARS2 (Hsa)

Disease: combined oxidative phosphorylation deficiency 12
A combined oxidative phosphorylation deficiency characterized by infantile onset of hypotonia and delayed psychomotor development or developmental regression that has material basis in homozygous or compound heterozygous mutation in the EARS2 gene on chromosome 16p12.2.
Identifier: DOID:0111493
Synonyms: COXPD12; EARS2-RELATED CONDITION; EARS2-RELATED DISORDERS; leukoencephalopathy-thalamus and brainstem anomalies-high lactate syndrome; leukoencephalopathy with thalamus and brainstem involvement and high lactate; LTBL
Parent terms: is a autosomal recessive disease; is a combined oxidative phosphorylation deficiency; is a Leukoencephalopathies
